maturation of 5S rRNA
Escherichia coli K-12, Gene Ontology annotations

Any process involved in the maturation of a precursor 5S ribosomal RNA (rRNA) molecule into a mature 5S rRNA molecule.

Identifier: GO:0000481
Parent terms: is a rRNA processing
Aspect: biological process
Evidence codes: IDA direct assay; IMP mutant phenotype

Genes annotated directly (1):
- rnm (RNase AM): acts upstream of or within, IDA PMID:32343306; IMP PMID:32343306
